CCR5 chemokine receptor binding
Homo sapiens, Gene Ontology annotations

Binding to a CCR5 chemokine receptor.

Identifier: GO:0031730
Parent terms: is a CCR chemokine receptor binding
Aspect: molecular function
Evidence codes: IBA biological aspect of ancestor; IEA electronic annotation; IPI physical interaction

Genes annotated directly (7):
- CCL5 (C-C motif chemokine ligand 5): enables, IPI with UniProtKB:P51682 PMID:9139699
- JAK1 (Janus kinase 1): enables, IEA
- CCL4 (C-C motif chemokine ligand 4): enables, IPI with CCR5 PMID:10383387; IPI with CCR5 PMID:10679098
- CCL3 (C-C motif chemokine ligand 3): enables, IPI with CCR5 PMID:10679098; IPI with CCR5 PMID:8699119
- STAT3 (signal transducer and activator of transcription 3): enables, IEA
- NES (nestin): enables, IBA
- CNIH4 (cornichon family member 4): enables, IPI with CCR5 PMID:24405750
